Gene set: RPS6KA5
Organism: Homo sapiens
Source: Harmonizome dataset PhosphoSitePlus Substrates of Kinases
Set type: kinase
Association: substrate-kinase associations from low-throughput or high-throughput phosphoproteomics data
Measurement: association by data aggregation
ribosomal protein S6 kinase, 90kDa, polypeptide 5.  (NCBI Entrez Gene Database, 9252)
Link: http://www.ncbi.nlm.nih.gov/gene/9252

Genes (22):
ATF1 ATXN1 BAD CREB1 EIF4EBP1 ELK1 H2AC13 H2AC4 H3-3B H3C1 HMGN1 NR4A1 PLA2G4A RARA RELA RPS6KA5 SRF STAT3 STK11 TH TRIM28 WNK1
